# response to stimulus (part 2 of 2)

Organism: Homo sapiens
Source: Harmonizome dataset GO Biological Process Annotations 2015
Set type: biological process

Any process that results in a change in state or activity of a cell or an organism (in terms of movement, secretion, enzyme production, gene expression, etc.) as a result of a stimulus. The process begins with detection of the stimulus and ends with a change in state or activity or the cell or organism. (Gene Ontology, GO_0050896)

Genes, continued:
NDRG1, ACTR5, CIRBP, A2M, DNAJA2, TOP1, KDM6B, PARP9, PPM1F, COL3A1, FBH1, POLR3GL, GNG2, PLB1, RFC3, OPTN, NEIL1, MMP3, FGF18, ABCG2, FMO1, ERCC1, OVCA2, SLU7, UFM1,
PTK6, IL22RA1, ALKBH5, AIF1, GNG8, REV3L, URI1, CFP, FGF22, NLRP6, FIGNL1, OR56B4, TFEC, CPEB2, TNC, TGFA, ILF2, LRRC8A, OR2AK2, CX3CR1, OR5H14, ERP44, EGLN3, NECTIN1, BAG3,
MLYCD, TLK2, MAP1LC3C, TRPC1, CA2, WIPF2, CASP12, TAS1R1, LGR4, TERT, DNAJB2, LBP, OR52E2, CD36, LYN, RAE1, MSR1, PDPK1, MEIOB, DTL, FAAP20, TXNRD1, NAPEPLD, C4BPA, SLC31A1,
POFUT3, OPN4, FOXA3, OR2Y1, VEGFC, OR51D1, BTK, POLR2H, CYCS, MDK, OR2T27, PTEN, CALCRL, DGKK, GATA4, IL3RA, P2RX3, PLK3, OR10G4, PAQR7, SLC7A8, CLEC1B, GSTM3, GABARAPL2, MSH3,
GNRHR, IGFBP1, STAT5B, COL5A2, UBE2L3, GRHL3, RECQL5, CCL7, OR2AT4, ABCA1, IRAK1, CREB3L2, NLRX1, TIE1, TAS2R50, LILRA2, WNT2B, ATP2A2, VDAC1, MAP7, PKHD1L1, GMPR, GHSR, COP1, SSTR2,
HYOU1, SLC25A6, SLITRK5, HUWE1, HTR1B, OR6X1, ADARB1, RDH5, PSEN1, CXCL16, AVP, OR2T33, KLF11, PRSS2, CUTA, SLIT3, TNFSF11, CD46, PRKACA, ARSB, POLR3F, PSMB7, POLI, CASP14, VN1R2,
OR4K13, UNG, CCL2, NPHP1, PLEKHA1, SELL, ENSA, TAS1R2, CGREF1, TXNIP, OR8I2, FAIM2, SLC6A12, GATM, OSER1, SERPINB9, HCRTR2, RBP4, DEFB135, YY1, NAIP, OTOP1, JAK1, ARPC3, FBXO6,
OR4A47, TNFRSF8, RAPGEF1, SRC, OR2G2, SERPINA3, GATA5, TNIP1, CDIP1, RARG, ACVR2A, SLC39A4, IL34, PREB, OR2C1, TIGAR, OR2M7, KMO, IL27, PDK2, GAS2L1, P2RX4, TNRC6C, MAP3K10, FADS1,
RAB1A, ANKRD2, PSMD9, ACVR1, PPIF, NRP1, ATF4, OBP2A, ADORA1, EYA3, CAPN2, DCLK1, PNP, TGFBR2, APEX2, RXRB, PDE6C, TNRC6A, OR4N2, NNMT, OR5M10, OR2G3, MLF2, IRAK1BP1, SGK1,
ADRB1, TFF3, TRIM10, PANX1, IRAK4, POLR3H, CTLA4, PIDD1, CUL5, MYC, IFNG, PLSCR1, ANK3, NMI, POLD2, PTK2B, KLK8, DCTN1, OR2AE1, TRIM4, HERPUD1, MPO, CREB3L3, TNIP3, OR5K3,
F8, TAAR5, GSTO2, USP46, FBXO32, VAMP2, OR5B2, OR10A4, GPI, INO80, OR5AK2, ACTB, BARD1, PLOD2, HOXA2, PARP1, LIG4, DBH, TMX3, CENPF, PALM3, HIPK1, PRPH2, SLC9A1, PPP2R1A,
APOLD1, STMN1, ELF3, P2RY11, IL13, NDRG4, RNF135, IFNA21, CHRNB2, ANKRD23, RGS14, GJB6, OXCT1, JAGN1, IFI44, UBXN4, INO80D, RCAN2, UGT2B17, SCN2B, SGMS1, MAVS, SATB1, TYROBP, RPH3AL,
ZBP1, DEFB125, TNFRSF10B, HFE, H2BC1, RTEL1, MANF, OR7G3, DSTYK, ATG14, OR10A2, CASR, GPC3, RAD51AP1, CCDC47, EREG, SLC22A6, CXCL5, FOSL1, BNIP3, OR6C4, C1QC, OR1E2, PDE3A, AACS,
SNAI2, HSPB2, NCOA4, RAD21L1, RORC, LIMS1, OR10G3, PRKAA1, RRM1, INS, G6PD, MDM4, NUAK2, TBC1D7, CDKN2A, ETV5, KRT14, NABP2, HERC2, SCN9A, MINK1, SMAD4, NEIL3, RARRES2, ATP6V0E1,
FCGR2B, UGT1A8, TRIM56, EGR3, VSX2, ARRB1, POLR2L, VCP, VAV1, APC, OR9G1, WNT5B, SP2, CD209, PKLR, MORF4L2, CYP27B1, PRRT2, KCNK3, TBX2, PTGER3, OR4M1, KLRC4, FAM162A, TERF2IP,
CASP9, CD9, HABP4, PCP2, IL17D, CXCR6, OR12D2, NTRK2, UBR5, RAD1, ASNS, LRRK2, GABRB1, HNMT, UTS2R, ARFGAP1, OR2A4, TSPYL5, OR5M11, NLRP10, RPS6KA3, ARRB2, ADCY2, PDCD1LG2, KLKB1,
DPP8, OR9K2, TXNDC11, PGAM2, PAGE1, GNPAT, OR4K14, KYNU, BRCC3, TNFSF9, IL1R1, ROR2, DDX1, IGF1, MED1, MT1H, GATA1, MYOF, BSG, CIB1, CRTC1, GRIN1, ADRA1B, RPGRIP1, IFNA7,
SERPINH1, NCOA1, HMGB2, NMT2, STRC, GCNT1, NRF1, RNF168, EPO, PTPN11, ACSL4, OR5L2, MS4A1, ADIPOQ, GMPS, PCSK9, AJUBA, ACAP2, CNIH1, NRROS, TIMELESS, BHLHA15, C5AR2, TMEM233, EME1,
OR9A2, RNF121, CYB5R4, CTSK, ATAD5, NSMCE4A, WIPI2, GPX5, ABCC9, HTR2A, KCNMB3, NCR1, GRM6, OR4D6, APOA1, CRY2, AVPR1A, ATG4D, TLE5, GNG13, EYS, OR4K5, TNFAIP8, ATM, DUSP6,
IL3, MSH2, ANXA3, CYP26B1, RPS6KA4, ATG9A, OGT, RBP3, CALCR, FGF3, BTN3A2, AKT1, ERCC6, HUS1B, MUM1, OR2L2, FSTL1, SDF2L1, CAPZA1, CFHR1, ADIPOR2, CTSS, SPARC, OR7E24, CARTPT,
AANAT, GHRH, OR10P1, SCN5A, CLEC2A, GAD2, OR5M9, PAQR8, CDC7, COL2A1, WFS1, AQP10, MAPK7, CLIC4, CD300LB, OR6C70, SCN11A, MSH5, DAPK1, TRIB1, SKP2, RPP21, ITGA3, SQLE, SYNDIG1L,
VWF, TIAL1, AEN, ZAP70, CACNA1S, TYK2, RXRG, BRD4, ACTG1, HEY1, RAB8B, SLC25A33, ABRAXAS1, CD8A, GNAS, KLB, OR5H6, LTA4H, EPM2AIP1, DNMT1, ATP8A2, OSM, KASH5, SHROOM2, RICTOR,
PGLYRP4, PTGER1, NSMCE1, APOA2, NCF4, TLR9, BBS5, GBP5, RD3, OR51E2, FANCC, BCAR1, GJA4, ATR, SRP54, METRNL, CACNA1F, STIP1, OR4A5, OR1Q1, CAMK2A, SFRP1, PIK3R2, CYB5A, OR1J4,
MRPS35, CARD9, GP9, FFAR2, ACOT11, CMA1, IL36A, ITGA9, OASL, PSMB10, CYSLTR1, TINAGL1, LTB4R, PON1, OR1L8, MR1, GABRA1, CHAC1, MBP, F3, GRK2, LRRN4, DEFB136, ATF1, FKBP14,
MUS81, EGLN2, GNB4, BDKRB1, AGO2, CCNH, POLR1D, NRG2, MACROD1, UFL1, MYBBP1A, KCNE1, TNS2, FOXO4, DDIT4, BMAL1, SSTR4, GHRHR, REST, PF4V1, ECRG4, GRB2, ACKR2, ITGA2, DEFB110,
OR13D1, CDC42, SNN, MAP2K7, ITPR2, ALAS2, PHLPP2, SAA1, OCSTAMP, PXN, TLR5, MAP3K14, HSD11B2, CREBBP, LXN, FOSB, ATP4A, PDLIM1, RAC1, FLT4, C10orf90, OR2T8, OR4C11, OR1I1, SDC2,
ADRA1A, TAS2R13, RIPK3, IFNAR2, SNX3, SLC12A5, FANCD2, OR2A14, GJC2, ADRB3, BCL2, HADHA, CAMK2D, RNF125, STEAP2, FOXC2, OR51I2, WDFY3, RFTN2, DERL1, BAZ1B, KCNK1, PFKFB1, CYP11A1, GPX8,
OR5B3, MLH3, GNG4, ANXA1, STING1, PKDREJ, CACNA1A, TNFRSF1B, OR52A5, POLR2I, FGG, PLA2G2E, HEYL, GPR65, AQP3, ITK, VHL, AIM2, SMC6, DLL4, OR52N5, OR2J3, GATA6, CTSW, GSTP1,
NPAS2, GPIHBP1, SLIT2, TREML1, FYN, NAPRT, NANOG, CYP2F1, ULK3, HBEGF, ALPL, BMP6, LTK, LILRB5, FNDC1, OR10AG1, MT2A, MPG, OR1L3, POLM, GRIK5, CLPB, MCM8, IL1RAP, LITAF,
OR10R2, GIPR, HMOX1, GPX4, OR5A2, DRD5, TNFAIP3, OR8B3, VN1R5, RAB12, ADGRV1, COL11A1, SFN, CDK2, PSMB6, GAB1, GSK3B, DGAT2, QDPR, TRARG1, CST1, SLC26A3, CSPG5, PDGFB, FCGR2A,
OR2F2, NIBAN1, PSPH, PIK3CG, SRPRA, OR8H1, SDHAF4, NEUROD1, FHL2, SLC6A14, ACSL3, MT1A, MCTS1, PRDX1, MC1R, ADCY9, LGMN, RRAGB, GPC1, TRAP1, HIPK2, PDE4D, C6orf89, SPATA7, ATP4B,
OR13H1, OR5K1, TLR4, NFATC2, KIF22, PPARD, MTAP, HSD17B1, LAT, PFKL, ODC1, TAS2R16, CACTIN, APOC2, DENND4C, KITLG, OR5D13, STRA13, CCR6, OR5M3, LPIN1, TRIM11, COQ7, NFATC4, DKK1,
ACER1, ACKR4, SLC25A12, OR2L8, OR4F4, LRP2, CD7, ERRFI1, PLA2G6, CPOX, IRS1, RAP1B, AZGP1, IL6R, FES, TNFSF4, OR2M2, MSRA, CR1, B4GALT1, SOX30, OR2C3, AHRR, UCP2, GNL1,
NDUFB4, IVNS1ABP, PTGES, CCDC88C, CAT, BPHL, BCR, STX2, UBD, ASCL2, MEST, EDA, MAP3K4, EI24, EHD1, MME, APOBEC3G, IL1R2, AGO1, SFRP4, OPN1SW, CCL28, CAMP, EZH2, KERA,
FCGR1BP, NPY2R, MMP14, FOXA1, POU2AF1, OR52N4, LTB, SLC24A5, ITGB1BP1, SLC24A1, IMPDH2, NPHP4, PPP3CB, OR9Q1, ADAMTS7, HAT1, OR52H1, SLC38A9, WNT9B, GPLD1, OR9A4, XAF1, CDKN2B, NLRC4, BST1,
UPRT, RGCC, EBI3, HIGD1A, PRPF19, RPS6KB1, BBS10, PTX3, PCSK1N, CRKL, IL12RB1, TICRR, SEMA4D, UBE2D2, ANGPT4, SH2D1A, TRIAP1, F11R, RTP3, WBP2, COCH, TAS2R30, RAD54B, KLK6, SPHK1,
BRAF, HSPG2, UIMC1, SWI5, H2AC25, MLST8, GABRB3, ALDH3A1, RRAGD, OR52M1, GSDMD, POLQ, NR0B2, CRCP, TUB, CLNK, FKBP1B, PTGER2, CYP1B1, MSI1, ELMO2, PHB1, ATF2, CDKN1B, OPA1,
TRIL, CINP, RIF1, IL24, NFKBIL1, OR2T11, ACTR8, OR13C8, ZBTB17, EPX, DICER1, PTGDR, PLA2G4F, AOC3, NR2F2, ADH6, PHC1, SLC8B1, FOXP3, SSRP1, ZBTB40, ELMO1, PTK7, PARPBP, BLM,
NLRP3, IKBKE, DST, BAG6, IFIH1, OR14A16, SLC25A24, AXIN1, PDX1, OR51B4, UCN, CAV1, CFD, IL2RG, PTK2, TANC1, PSMD3, DGKQ, NKX2-2, TFF1, SHROOM3, ROMO1, GOSR2, SCARB1, DDC,
OR11H4, FBXO22, TANK, MTOR, DNMT3A, OR10W1, OR52I1, MAP4K1, MYD88, PTGR1, NDUFS8, TIMP2, OR6N1, LEAP2, DNAJB1, SUGT1, SERPINA7, UGT1A7, CALB1, IL18RAP, OR2M3, CCK, STRA6, IL23R, OR2V1,
CLEC4E, LUM, COX4I1, TMEM91, CNGB3, FAN1, TACR3, HMGCR, C8B, PTPRU, CFHR5, PAX8, CXCR4, INMT, DEFB121, DEFA5, OR5K2, AGTR2, APOB, D2HGDH, OR6P1, LTBR, GP1BA, TRIM21, DNAAF2,
CD58, GML, RUNX1, PDE4B, OR4C13, GLI2, CASP1, OR2M5, OR10J5, KCNN4, CRHBP, STX4, ALKBH1, CST7, OR3A2, MSRB2, BTRC, PSMA5, NBR1, TAS2R7, OR4P4, CARD18, PSMB8, HAMP, POLE,
TREX1, IRF8, PLN, KIR2DL4, TOPORS, RIC8A, CYP17A1, MYO1G, GEN1, BTC, SUSD6, USP10, HSPB3, OR52E8, RDH10, GPX1, PRDX5, STMN2, RNLS, IL36G, ORM2, OR4M2, OR2T4, TSC2, PTGIR,
GALP, PSME1, SLC34A2, FMN2, TRPM8, ERBB4, HTR1D, ABCC4, NCR3, DCC, CSF1, STX1A, RBBP8, FZD7, RPL3, MYO1F, TAC1, ABAT, SOX6, CD276, PRKAR2A, IL17RB, OR1B1, KEAP1, ST8SIA1,
TNFSF10, CETN2, FANCM, BHLHE40, NEDD4L, PRKCE, ID1, ID2, NDUFS4, WRN, CUL4A, AMH, OR52B6, BAX, FANCL, TAS2R31, TBL2, NMU, HDAC4, CPB2, F10, MAX, ITPR1, GNA11, OR1J1,
GBP2, UBE2N, RYR3, ACSBG1, KIR2DS3, RPS15A, BRAT1, LAT2, PLA2G4A, CFH, NFKBIB, CDK1, FGF23, H2BC12, EIF1, ABI1, UGT1A3, PAX5, OR10H5, TLR2, RHOQ, SERPINE2, SFRP2, HCN2, DEFB129,
TCAP, BRINP3, OR5AR1, CRTAM, APOH, SLAMF7, DOCK1, CITED1, PER2, RORA, PALB2, TAS1R3, COL4A2, OR13G1, PDE6H, BATF2, OR13A1, TCIRG1, PROK2, RYR2, PSMA3, CD74, PLCG2, PRKCD, CHUK,
PPP2R5B, OR5D16, F12, OR10Q1, HLA-DMB, OR6C76, OR4F5, WNT10B, IPCEF1, OR13C3, SDC3, DENND5B, GABRG2, F2RL3, CA9, HYAL1, IL31RA, RAD50, CLEC4A, DMTN, UBE2L6, KLHDC3, DCSTAMP, PCGF2, C1QA,
IFI44L, TAB2, BMPR1B, GHR, ST3GAL6, OR10H4, GRIN2C, ZRANB3, MAPKAPK5, ABCE1, RNF149, CRIP1, OR4F15, ACTA1, PAXIP1, ATG12, ARNT2, PPOX, DEFB115, PLA2R1, OR51Q1, OR5L1, FGFR1, MAP3K11, OR11H6,
GUCA1A, HRH3, ING4, STK16, UGT2B15, SELE, SLC45A2, PTPN1, ADAM17, CTSB, C5AR1, CDS1, SERP1, C4BPB, FGF2, PLCG1, ATG5, ANKRD17, SLC27A4, SIGLEC15, ACTA2, TRPA1, IPO5, ITLN1, OR7A17,
POLN, CCR3, ACKR1, OR2H1, KRAS, BCCIP, NOTCH1, ELMOD2, HDAC5, IFNA10, KCNE2, CNGA1, OR8G5, ZBTB4, ENPP2, PSMC2, FCER1A, PTGFR, TLN1, MRPS26, NCK1, TAS2R43, KIR3DL2, SIRPB1, ALG2,
UACA, IFI6, CNNM4, USP2, CNGB1, PPP1R1B, NDST1, PON3, GCLC, ADAM9, OR6C6, AARS1, ZNF175, CXCR1, CRYAB, IL10RA, AKR1B10, OR4A16, AGRN, IBSP, BIRC3, GLP2R, CNGA4, THEM4, OR51B6,
ASIC1, APAF1, COL1A1, UCHL5, POLL, OS9, OR1F1, NR0B1, PRNP, BGLAP, BAK1, OR2T6, ZSWIM7, RIPK1, NYX, OR10G7, KRT19, PPP1R15A, SOCS2, CYP7A1, RUNX2, IGSF6, FTH1, C1R, SLC1A3,
FZD4, HTT, MOV10, GNG10, PTGDR2, BRIP1, GRIN3A, LCK, DYNLRB1, FGF1, TRIM8, DDB2, LRP6, POLR3G, HLA-DOB, PDE1B, CMKLR1, HMGA2, HDAC3, CFTR, TRAFD1, ASIC2, TRIM16, AGL, DPYSL2,
MYL11, BLOC1S3, PIK3R4, IGFBP2, SLC25A36, UVRAG, PKD1L1, STK26, THBS1, PARP3, SIGLEC14, EXO1, OR52E4, WDTC1, GPX3, HRH1, ADCY6, MT1M, FCAR, MB, OR51B2, IFNL3, TPP1, C1S, TNFRSF1A,
GNGT1, CCL16, MATN2, ITGB2, TAS2R14, NPFFR1, LTA, GLRA1, SMARCA5, SRR, XCL1, INIP, SCN1B, HP, SCT, AKT2, TBX1, TAS2R41, BRK1, DGKD, FSTL3, OR10K2, TRIM63, MRPS11, STUB1,
EN1, MTUS1, ATG10, RAD52, ITGAL, ADAM15, OTUD5, ADM, CPEB4, RXRA, MLXIPL, OR4D5, ACADVL, TAS2R9, PRKN, TACR2, TNRC6B, MADCAM1, HMGA1, IFIT2, STAT5A, CD79B, ATP1A1, OR8K3, MYO1C,
GAS1, MYH4, AIRE, CCDC62, CFL1, IFIT5, EGR2, VASH1, CAMK1D, NR2F6, FOXP1, POLR3D, LIG1, DRD4, MEP1B, SPDYA, SMAD7, BRCA2, EYA2, RAPGEF2, MGARP, PEA15, PSMA1, PLA2G2A, LONP1,
HPN, EHD4, OR1L4, TIMP3, LYVE1, TP73, AGRP, UCK2, PSMC1, RAB10, IGBP1, DNAJA4, PSMA7, FCGR3A, MSX1, CSF2, HID1, SATB2, TULP4, SIK2, CDK6, FEN1, MAEL, CSNK1D, S100A8,
CHP2, KAT6A, MGME1, TH, OR9I1, PTPN6, FGF8, HOXA1, NEDD4, CCL3, GPR183, CCAR2, ACP5, GNB1, OR1A1, RNF19B, FCN1, XRCC1, TNFAIP1, JAG1, KDR, CREBRF, EPHA2, OR2T12, KMT2E,
DDX21, YTHDF2, OR56B1, PRKDC, FAF2, TAS2R40, EIF2AK2, RERG, DUSP9, DERL2, TDP1, PLLP, RAMP2, VEGFA, MTA1, GTF2H4, METAP2, CDH1, TMBIM6, YWHAB, TNFRSF21, PDCD10, FBXL20, MX2, HSD17B2,
F2RL2, EMD, LRP5, RAD21, SUPT16H, ATF6B, MAOB, FEZ1, PIP, IFNA8, CARD11, SREBF1, SRMS, AOC1, OR1L1, AGT, RNF5, TIRAP, CNR2, SELENOK, YBX3, CNP, GSR, SMARCAL1, CX3CL1,
ADORA2A, KAAG1, IL6, GBP1, IFITM3, SOX5, FADD, XYLT1, SLC6A2, OR2W1, SLC30A5, HSPA8, MST1R, LILRA5, CCL20, PDGFC, DHH, POLE2, POLD4, OR52I2, LDHA, CASP4, DEFB108B, DCN, TRPV1,
NLRP1, SHANK1, PRELID1, ATG4A, ERCC2, TXK, NOX3, OR5P3, PIEZO1, OPN3, GGH, TAS2R19, C2, TFEB, RAB11B, PRKAR2B, CREB3L4, LY6D, DHRS3, MEFV, AKAP6, IGF1R, PDE4A, IL18BP, TICAM1,
ERN2, KCNMB4, CARM1, XRCC2, CERT1, OR4D1, OR10H1, NLRP4, TAS2R4, RAF1, SMUG1, DRD1, ATP1A3, TTC5, PIGR, FCMR, IL5, ZEB1, OR8S1, JAM3, DCLRE1A, SERPINB6, NCKIPSD, CCL21, OR10G9,
UGT2A3, HSP90AB1, SLC25A13, TAS2R46, CDK7, C8A, ENO3, DEFB112, KCNA5, MAP2K3, EEF1A2, CCR2, KRT10, CACNB4, IL32, GDF2, SEMA3C, EMX2, RPS6KA1, GFRAL, IRX5, PLAT, SLA2, TRIM13, HLA-G,
ATP6V0A2, PSMC4, TPST1, CRK, EIF2A, HOXB13, ACVR1C, CLPS, PSMD8, FUCA2, NMNAT3, CYFIP2, CXCL6, HMOX2, LIAS, CYP4V2, IFNL2, RPS6KA2, RRH, MT3, SYNCRIP, SP100, HTR3A, IKBKB, ZPR1,
BDKRB2, IFNA2, STIM1, MBL2, OR2T29, FFAR3, FCER1G, MATN4, FN1, TNP1, PSME3, CD247, CD1B, OR6F1, ELK3, PSME2, TCF3, CCL27, CLEC7A, ABCB4, PSMA2, TPSAB1, SMC1A, OR2L3, OR8H3,
MRPS9, CELA1, SHISA5, TIMP4, PDIA2, IL10RB, MAP3K7, PPP2R5D, OR52N2, LY86, ATP2B4, OR4A15, UBB, FGF20, EP300, ABCC1, UGT3A1, CST3, CDC25A, OR5C1, TRAF6, OR10S1, SMARCB1, RCVRN, RAP2A,
TK1, CST2, TFPT, OR10A6, APEX1, DEFB134, CDK5, SLC18A2, RAD9A, CRIPTO, PSMC6, LIG3, PAF1, CSRP3, RUVBL1, CLCA1, NEK4, PSTPIP1, HSPB1, FBXO45, BTN3A3, AKAP9, RAB23, MARVELD3, CYP11B1,
OR52B2, AHSG, MYO10, CLDN4, IFNA14, NPC2, OR2M4, TXNRD2, HDGF, RAD51, OR4D2, CTPS1, ADIRF, PRKCZ, ABHD2, CDC14B, CUL4B, MTMR4, LCN1, FCN2, LIMD1, REG3G, APLP1, OR5AU1, BMP2,
OR8U3, IFNE, MORF4L1, CHD6, ZBTB32, SOD1, CAMK2G, CD27, VKORC1L1, EGLN1, CD40, DAD1, TAOK2, IFNK, SETX, KCNQ1, CASP5, ASH2L, OR5V1, CD5L, CAMLG, STRN3, LMO2, EPHA3, FCGR2C,
PLD2, MYB, FCGR3B, JAK3, TRIM25, MT1X, POR, TRIM14, FANCG, MTHFR, HSPD1, OR51I1, UBE2NL, NPC1L1, ADH5, SGIP1, TNNC1, SYT1, OR5W2, SRXN1, ZNF277, CLN8, RAB3GAP1, BST2, OR6C68,
OR7G1, NETO1, CTSC, MAP3K1, NEIL2, ATG4B, ATXN3, THRA, MAP1LC3A, ZNF580, RAET1G, CA4, PDCD6, BMPR1A, HIF1AN, USP7, PPID, DRD3, FAM161A, PDIA6, CYBA, ATOX1, PHOX2B, STAT3, OR9Q2,
HERPUD2, PAX6, OR2W5, KDELR3, DPP4, SEL1L, IFNA5, CHRNA4, LZIC, GZMB, KL, CDO1, RFX1, OR8G1, PLA2G2D, OR13C4, ENTPD6, SMAD6, UBE2J2, PLSCR4, UMOD, RPGR, ABCC6, IDI1, CDC45,
CLCN7, ALOX5AP, PPP1CA, EDN1, PLSCR3, SREBF2, RPA3, INHA, NHERF4, PSMD14, GLYAT, POLR3C, GATA3, SNCG, LONP2, DMAP1, EDNRB, YOD1, EIF2AK4, CHGA, GCH1, FAM111A, CCN2, FASN, MYO3A,
NF1, MICA, IRF9, POLR2D, IGF2, TRIM5, RPL13A, SELENOP, CREM, EGF, IFNA16, PRKCG, SUSD2, INSIG1, MRC1, TIMP1, CD37, PPARA, RAD51D, ADPRS, PDE1C, SLC3A2, COL18A1, OR52K1, SERPINA1,
SHPRH, HTR2C, YIF1A, ULBP1, SLC6A11, RDH13, TNFRSF4, PLIN2, KLF1, HILPDA, NR2E1, KCNMB2, CREB3L1, ZNF236, PFAS, DEFB131A, CXXC1, CHSY1, CTSG, GNA12, CST11, INSR, EDNRA, INPPL1, GRIN2D,
OR8B2, KIDINS220, SQSTM1, CORO1A, PDGFRA, CHAF1B, PPP1R14B, SPIDR, GDI1, ATG7, TULP1, MAD2L2, KLRC3, OR5T2, KLHL20, FECH, PEF1, FGF17, PTCH1, BCAR3, UPF1, RFC1, NOC2L, CYP26A1, DUSP19,
SECTM1, SERPINC1, JUN, ELAPOR1, GFPT1, EGR1, KLRG1, TMEM100, MEN1, MTSS1, MAP1LC3B2, SETMAR, PRG4, SMO, HSPA5, TRIM24, TCF7, ADCY4, OR5K4, SLC11A1, HAAO, ITCH, PSMB9, TAPBP, ERCC6L2,
GPC2, ENDOV, HAX1, CACNA1H, ACBD5, SIDT2, GUCY2C, HCK, ATXN1, CSF1R, PID1, NFIA, ITGB3, CSF2RA, S100A14, SESN1, DNAJA1, PTPRN, ENPP1, SS18, KRT8, ALB, SCAP, ACVR2B, PKD2L1,
GCGR, MCM2, TAS2R8, APOC3, MBD4, HCAR1, RO60, PDC, CTNNB1, CHST2, WNT6, AIFM1, CLEC1A, PTH, PDE6B, VASN, MARF1, NTHL1, SLC6A19, AIPL1, RELN, IL20, MT1B, PENK, GRIN2B,
KRT20, CHID1, TXN, PITX2, SLC27A1, KCND2, CHI3L1, DDB1, EPHB1, CRADD, ASAH1, NUGGC, SOCS1, DEFB127, DEFB118, ANGPTL4, FZD1, PKD1L3, TRAF3IP2, PMS1, BCHE, ADORA3, CYP2E1, FBXO9, BCO2,
UNC93B1, NCOA2, KLRD1, OR6B2, OR10T2, BRCA1, RFWD3, FGB, IRS2, GNG11, VEZF1, NFE2L2, ZNF148, TNFSF15, LCN8, NFIL3, OR5M1, SPP1, TLR8, RAMP3, CYC1, TXN2, GNAI1, RPS6KA6, CNPY3,
C9, H2AX, SCN8A, SNCA, OR7A10, CSF3, NR3C1, CCL13, FNTA, TIPRL, RAB8A, APOA5, TRPV2, COL6A2, NSMCE2, MYOCD, CHM, MYLK3, CGAS, SLC52A3, OPA3, POLR3A, LPAR1, CPT1A, PLP1,
PACRG, OR2B2, S100A12, ABCC2, GBP6, PERM1, IFI16, CD160, CRYGD, SFTPD, OR2F1, VIL1, LCP2, SRD5A2, PXDNL, CASP8, CETN1, FGF6, IHH, HRH4, GPAM, BABAM2, MBTPS1, OR4C3, NEDD8,
CA3, KLF15, ETFDH, SOX14, RHOB, TJP2, LILRA3, MECP2, OAS1, MC4R, OR5AP2, OR1N2, WNT1, RAD9B, BOK, CDH23, TSPO, MSH4, CXCL14, GAL, DEAF1, HLA-DRA, ANXA7, HTRA2, NONO,
MAPK12, STOML2, CTSH, MAP3K12, TGFBR3, MID2, SLX4, OR5T1, OR9G4, SLC30A4, IFNW1, GSK3A, NPHS1, NLRC3, ALKBH8, PRMT6, EIF2B3, GABRB2, IL17RE, CASP10, C6, SLC2A4, THBD, SYVN1, PBK,
TAS2R1, ADRA2A, XRCC6, RAB31, FUNDC1, OR6K3, APLF, HSPH1, LOX, TRIML2, WAS, ISL1, OR5AN1, OR6N2, HIC1, GUCY2F, NDUFA10, RACK1, ERBB2, CYSLTR2, TNFRSF10A, AGO3, RBP1, OR6C1, OR4F6,
TKFC, BAG4, YES1, BID, NR2E3, CYBB, CABP4, PIM2, VSX1, WT1, FBXL21P, FAAP24, TRIM22, POLR2F, OR52E6, HDAC6, BCAS3, OR6C65, HHEX, NFKB2, AGO4

Link: http://amigo.geneontology.org/amigo/term/GO:0050896
